# ARTHROGRYPOSIS, DISTAL, TYPE 1

Organism: Homo sapiens
Source: DisGeNET, all sources
Class: Disease or Syndrome; Congenital Abnormality

Score 0.3 or more (6):
TPM2, TNNI2, TNNT3, MYH3, MYBPC1, NALCN

Score 0.1 to 0.3 (3):
FBN2 ECEL1 CNTNAP1

UMLS: C0220662
